# LPA4-mediated signaling events

Organism: Rattus norvegicus
Source: NCI-Nature Pathway Interaction Database, Enrichment Map gene sets
Note: members projected from human orthologs

Genes (14):
Gnal, Creb1, Prkaca, Adcy5, Adcy8, Adcy3, Rps6ka5, Adcy7, Prkce, Adcy4, Adcy1, Adcy6, Lpar4, Adcy2
